Organism: Homo sapiens
Source: Harmonizome
Proteins participating in complexes by manual literature curation

## Pre-initiation complex (PIC)
Genes: ACTB, POLR2A, TBP

## GluR delta-2 complex, postsynaptic (GluR delta-2, Shank1, Shank2, mGluR1 alpha, Homer, PSD-95)
Genes: DLG4, GRID2, GRM1, HOMER1, SHANK2

## LAT-PLC-gamma-1-p85-GRB2-SOS signaling complex, C305 activated
Genes: GRB2, LAT, PIK3R1, PLCG1, SOS1

## Ubiquitin E3 ligase (H2AFY, SPOP, CUL3)
Genes: CUL3, MACROH2A1, SPOP

## Ubiquitin E3 ligase (CHEK1, CUL4A)
Genes: CHEK1, CUL4A

## MSH2-MLH1-PMS2 DNA-repair initiation complex
Genes: MLH1, MSH2, PMS2

## Ubiquitin E3 ligase (BMI1, SPOP, CUL3)
Genes: BMI1, CUL3, SPOP

## eRF1-eRF3-GTP-Mg(2+) complex
Genes: ETF1

## Meiotic cohesin complex
A cohesin complex that mediates sister chromatid cohesion during meiosis; has a subunit composition distinct from that of the mitotic cohesin complex. (Gene Ontology, GO_0030893)
Genes: REC8, SMC1B, SMC3, SYCP3

## Cohesin complex, incomplete (Smc3, Sycp1, Crest/Ss18I1)
Genes: SMC3, SS18L1, SYCP1

## Kif3-cadherin-catenin complex
Genes: CDH2, CTNNB1, CTNND1, KIF3B, KIFAP3

## NuMA-LGN-G-alpha-i-1 complex
Genes: GNAI1, GPSM2, NUMA1

## ZO1-(beta)cadherin-(VE)cadherin-VEGFR2 complex
Genes: CDH5, CTNNB1, KDR, TJP1

## Kinase-scaffold-phosphatase complex, PKA-AKAP79-CaN
Genes: AKAP5, PPP3CA, PRKAR2A

## Kv4.2-DPP10 channel complex
Genes: DPP10, KCND2

## 53BP1-containing complex
Genes: RPA1, RPA2, TP53BP1, XRCC5, XRCC6

## PLC-gamma-1-SLP-76-SOS1-LAT complex
Genes: LAT, LCP2, PLCG1, SOS1

## Ubiquitin E3 ligase (ASB2, TCEB1, TCEB2, CUL5, RNF7)
Genes: ASB2, CUL5, RNF7, ELOC, ELOB

## Kir4.1-dystrophin complex, whole brain lysate
Genes: DMD, KCNJ10

## DNA ligase III-XRCC1 complex
A protein complex that contains DNA ligase III and XRCC1, and is involved in base excision repair. (Gene Ontology, GO_0070421)
Genes: LIG3, XRCC1

## Skeletal muscle sarcoglycan complex SGC, beta-gamma-delta-zeta
Genes: SGCB, SGCD, SGCG, SGCZ

## Emerin-actin-NMI-(alphaII)spectrin complex
Genes: ACTB, EMD, NMI, SPTAN1

## Replication-coupled CAF-1-MBD1-ETDB1 complex
Genes: CHAF1A, MBD1, SETDB1

## Class C VPS/HOPS complex
Genes: EEA1, RAB5A, VPS11, VPS16, VPS18, VPS39

## Dysbindin-pallidin-muted-beta-dystrobrevin complex
Genes: BLOC1S5, BLOC1S6, DTNB, DTNBP1

## Wave1-Bcl-xl-Pancortin-2 complex, focal ischemic stroke induced
Genes: BAD, OLFM1, WASF1

## Vigilin-DNA-PK-Ku antigen complex
Genes: HDLBP, PRKDC, XRCC5, XRCC6

## TRF2-Rap1 complex III
Genes: TERF2, TERF2IP

## ORC 1-5 complex (origin recognition 1-5 complex)
Genes: ORC1, ORC2, ORC3, ORC4, ORC5

## G protein complex (HDAC5, GNB1, GNG2)
Genes: GNB1, GNG2, HDAC5


Collection: CORUM Protein Complexes
